# abnormal t-helper 1 cell differentiation

Organism: Mus musculus (genes given as human orthologs)
Source: Harmonizome dataset MPO Gene-Phenotype Associations
Set type: phenotype
Association: gene-phenotype associations from phenotyping studies of knockout mice
Measurement: association by various assays depending on phenotype

atypical production of or inability to produce the subset of the type of T-helper cell whose cytokine production favors cellular immune responses and delayed type hypersensitivity (Mammalian Phenotype Ontology, MP_0008088)

Genes (20):
- STAT6 (signal transducer and activator of transcription 6)
- CD274 (CD274 molecule)
- IL2 (interleukin 2)
- MAPK9 (mitogen-activated protein kinase 9)
- MAPK8 (mitogen-activated protein kinase 8)
- SIT1 (signaling threshold regulating transmembrane adaptor 1)
- GADD45G (growth arrest and DNA damage inducible gamma)
- GADD45B (growth arrest and DNA damage inducible beta)
- REL (REL proto-oncogene, NF-kB subunit)
- IL4 (interleukin 4)
- PRKCQ (protein kinase C theta)
- SEMA4A (semaphorin 4A)
- TBX21 (T-box transcription factor 21)
- IFNGR2 (interferon gamma receptor 2)
- PCSK1 (proprotein convertase subtilisin/kexin type 1)
- CD247 (CD247 molecule)
- PTGER1 (prostaglandin E receptor 1)
- UNC93B1 (unc-93B1 regulator of TLR signaling)
- IRF4 (interferon regulatory factor 4)
- MAP4K3 (mitogen-activated protein kinase kinase kinase kinase 3)

Link: http://www.informatics.jax.org/searches/Phat.cgi?id=MP:0008088
